Gene set: Netherton syndrome
Species: Homo sapiens
Database: Enrichr library Jensen DISEASES
Set type: genes associated with a disease
Resource: http://diseases.jensenlab.org/

Genes (12):
KLK5, DSC1, KLK4, DSG1, TSLP, ST14, SPINK9, SPINK5, KRT10, KLK7, FURIN, KLK14
